GO term: clathrin coat assembly
Species: Candida albicans SC5314
Database: Gene Ontology annotations
Description: The process that results in the assembly of clathrin triskelia into the ordered structure known as a clathrin cage.
Identifier: GO:0048268
Synonyms: clathrin cage assembly
Parent terms: is a protein-containing complex assembly
Aspect: biological process
Evidence codes: IBA biological aspect of ancestor; IEA electronic annotation

Genes annotated directly (2):
- CAALFM_C400590CA (uncharacterized protein): acts upstream of or within, IEA
- SLA2 (Sla2p): involved in, IBA
